# autosomal dominant nonsyndromic deafness 28

Organism: Xenopus laevis
Source: Alliance of Genome Resources disease annotations
Evidence codes: IEA electronic annotation

An autosomal dominant nonsyndromic deafness that is characterized by postlingual onset with flat or gently downsloping audioprofiles and has material basis in mutation in the GRHL2 gene on chromosome 8q22.

Associated genes (2):
- grhl2.S (grainyhead like transcription factor 2 S homeolog): implicated via orthology, IEA based on GRHL2 (Hsa)
- grhl2.L (grainyhead like transcription factor 2 L homeolog): implicated via orthology, IEA based on GRHL2 (Hsa)

Identifier: DOID:0110557
Synonyms: autosomal dominant deafness 28; AUTOSOMAL DOMINANT NONSYNDROMIC HEARING LOSS 28; DFNA28
Parent terms: is a autosomal dominant nonsyndromic deafness
